Curated Gene Ontology annotations of one organism
Evidence codes: ISS sequence or structural similarity

mitochondrial inner membrane (cellular component, GO:0005743)
- MT-CO1 (Cytochrome c oxidase subunit 1): located in, ISS

respiratory chain complex IV (cellular component, GO:0045277)
- MT-CO1: part of, ISS

cytochrome-c oxidase activity (molecular function, GO:0004129)
- MT-CO1: enables, ISS; contributes to, ISS

Organism: Geomys breviceps
